protein-DNA complex assembly
Mus musculus, miEAA, miRPathDB GO Biological process mature

microRNAs (3):
- mmu-miR-1a-3p
- mmu-miR-222-3p
- mmu-miR-206-3p
